Organism: Homo sapiens
Source: Orphanet rare diseases and associated genes

Associated genes (1):
- PLA2G6 (phospholipase A2 group VI): disease-causing germline mutation(s)

Disease: PLA2G6-related neurodegeneration, adult-onset
A rare neurodegenerative disease usually presenting before the age of 30 and which is characterized by dystonia, L-dopa-responsive parkinsonism, pyramidal signs and rapid cognitive decline.
Identifier: ORPHA:199351
Parent terms: is a PLA2G6-related neurodegeneration; is a Rare parkinsonian syndrome due to genetic neurodegenerative disease; is a Persistent combined dystonia; is a Rare parkinsonian syndrome due to neurodegenerative disease
